Gene set: p-benzoquinone CTD 00000148
Species: Homo sapiens
Database: Enrichr library DSigDB
Set type: genes related to a drug: targets, kinase assay hits, perturbation signatures and literature links
Resource: http://tanlab.ucdenver.edu/DSigDB/DSigDBv1.0/

Genes (47):
- MAFF (MAF bZIP transcription factor F)
- CASP3 (caspase 3)
- TOP2A (DNA topoisomerase II alpha)
- CCL4 (C-C motif chemokine ligand 4)
- MAPK1 (mitogen-activated protein kinase 1)
- CCR6 (C-C motif chemokine receptor 6)
- KITLG (KIT ligand)
- CCL11 (C-C motif chemokine ligand 11)
- JAG1 (jagged canonical Notch ligand 1)
- AKR1C2 (aldo-keto reductase family 1 member C2)
- GNAI1 (G protein subunit alpha i1)
- GCLM (glutamate-cysteine ligase modifier subunit)
- BCL2 (BCL2 apoptosis regulator)
- MYB (MYB proto-oncogene, transcription factor)
- CYP1A1 (cytochrome P450 family 1 subfamily A member 1)
- CCL5 (C-C motif chemokine ligand 5)
- APEX1 (apurinic/apyrimidinic endodeoxyribonuclease 1)
- RGS12 (regulator of G protein signaling 12)
- CSF1R (colony stimulating factor 1 receptor)
- DKK1 (dickkopf Wnt signaling pathway inhibitor 1)
- DHRS7 (dehydrogenase/reductase 7)
- TDP1 (tyrosyl-DNA phosphodiesterase 1)
- CASP7 (caspase 7)
- HKDC1 (hexokinase domain containing 1)
- CCL2 (C-C motif chemokine ligand 2)
- H2AX (H2A.X variant histone)
- ALB (albumin)
- CAT (catalase)
- TP53 (tumor protein p53)
- APOBEC3G (apolipoprotein B mRNA editing enzyme catalytic subunit 3G)
- WNT5A (Wnt family member 5A)
- RUNX2 (RUNX family transcription factor 2)
- CXCL8 (C-X-C motif chemokine ligand 8)
- BAX (BCL2 associated X, apoptosis regulator)
- KDR (kinase insert domain receptor)
- HMOX1 (heme oxygenase 1)
- OPRM1 (opioid receptor mu 1)
- CXCL12 (C-X-C motif chemokine ligand 12)
- MAPT (microtubule associated protein tau)
- GSS (glutathione synthetase)
- NQO1 (NAD(P)H quinone dehydrogenase 1)
- CDKN1A (cyclin dependent kinase inhibitor 1A)
- MAPK3 (mitogen-activated protein kinase 3)
- NFE2L2 (NFE2 like bZIP transcription factor 2)
- CCL3 (C-C motif chemokine ligand 3)
- IL6 (interleukin 6)
- IL10 (interleukin 10)
